# BREPOCITINIB

Organism: Homo sapiens
Source: Probes & Drugs

Targets (4):
- JAK3 (Janus kinase 3): inhibitor; biochemical pActivity 5.19
- JAK2 (Janus kinase 2): inhibitor; biochemical pActivity 7.11
- JAK1 (Janus kinase 1): inhibitor; biochemical pActivity 7.77
- TYK2 (tyrosine kinase 2): inhibitor; biochemical pActivity 7.64; drug target
